# negative regulation of epithelial to mesenchymal transition involved in endocardial cushion formation

Organism: Canis lupus familiaris
Source: Gene Ontology annotations
Aspect: biological process
Evidence codes: IEA electronic annotation

Any process that stops, prevents or reduces the frequency, rate or extent of epithelial to mesenchymal transition involved in endocardial cushion formation.

Genes annotated directly (1):
- TGFB2 (transforming growth factor beta 2): involved in, IEA

Identifier: GO:1905006
Synonyms: down regulation of epithelial to mesenchymal transition involved in endocardial cushion formation; down-regulation of epithelial to mesenchymal transition involved in endocardial cushion formation; downregulation of epithelial to mesenchymal transition involved in endocardial cushion formation
Parent terms: is a negative regulation of cardiac epithelial to mesenchymal transition; is a regulation of epithelial to mesenchymal transition involved in endocardial cushion formation
Regulates: negatively regulates epithelial to mesenchymal transition involved in endocardial cushion formation
